Transcription factor: MLXIP (MLX interacting protein)
Species: Homo sapiens
Database: ChEA3 tissue library, other lower GI
Content: genes co-expressed with the factor in samples of this tissue

Co-expressed genes (300):
PKD1 DAB2IP SBF1 CIC SMTN LTBP4 DMPK PRRC2A PPP1R12C U2AF2 TBC1D9B MAP7D1 AKT1 MYO9B TNRC18 FLII LAMB2 COL6A2 EIF3B SRF SDF4 CSNK1G2 PLEC EIF4G1 EMILIN1
FBRS LTBP3 H6PD MLLT1 ARAP1 CALM3 UBA1 PRRC2B STRN4 NOTCH1 SF1 SDC3 KHSRP EPHB4 MINK1 PTBP1 CEP170B INTS1 CTDSP1 CNOT12 TRIP10 RP11-958N24.1 EIF4H MTA1 PCNX3
CABIN1 CCAR2 SEMA4C WDR1 PKD1P1 TNS2 CTB-50L17.10 DHX38 ADGRL1 ACAP3 NUCB1 MAN2B1 AGRN TMEM94 RAPGEF1 HSPG2 RRBP1 DAZAP1 ABHD17A TSPOAP1 GTPBP1 SEPTIN9 RNF44 PHRF1 ATN1
PKDCC H1-10 MTCH1 PFN1 MGAT1 TEAD3 TRAF7 HCFC1 EEF2 AOC3 BAG6 THRA ARHGEF1 EHBP1L1 TYK2 PLXNB2 UPF1 ADD1 RXRA GRK2 TAOK2 TOM1L2 SETD1B PIEZO1 NOP53
MIB2 MAPKAPK2 KDM5C AKAP17A HDAC5 ABL1 PSD NCOR2 TNK2 SNRNP70 DCTN1 ZDHHC8 MYO1C RP11-1212A22.1 LRP10 USP19 ANAPC2 WDR6 MAPK8IP3 FBRSL1 SIN3B ZC3H7B FHIP2B STK11 CTDSP2
MAST2 DENND4B LZTR1 ATXN2L CSK ADGRA2 CDC42BPB EXOC7 PHF2 SUPT6H COL18A1 QARS KMT2B ARHGEF40 ADCY5 SPEG CDK9 STK25 AP2M1 CAVIN1 PRR12 HES4 BIN1 WASF2 ARHGEF17
ARHGEF18 PFKL ANXA6 ELN NADK LENG8 RAB11FIP3 HNRNPL MPRIP REXO1 ULK1 MBD6 GNG8 MAU2 CLSTN1 TLN1 KDM6B TPM2 NOTCH3 LMNA CDC42EP4 POLG GIGYF1 RAVER1 MGRN1
MICALL1 MCAM MEGF8 ARHGEF10L PSKH1 ABCA2 RUSF1 RBM15B BAP1 KMT2D CHTF8 LLGL1 SLC12A7 TNPO2 TRIM28 COL6A1 SETD1A DGCR2 MLLT6 ILF3 SMG5 LZTS2 HNRNPUL2-BSCL2 BTBD2 MYL9
GNAI2 ATG2A SNX33 TPCN1 GNAO1 COL4A2 SKI CIZ1 TUBGCP6 IP6K1 PHC2 REPIN1 STK40 KLHDC3 PKD1P6 ATXN7L3 LRP5 TMEM259 CLCN7 RIN3 GBF1 HSPB1P1 INPPL1 SCAP SEC16A
DVL1 LMNB2 SLC38A10 OBSL1 AAMP ARF1 FURIN KCNH2 LAMA5 JPH2 EFNB1 PXN PDZD4 CLSTN3 ATF6B IDUA DCHS1 DGKZ MAVS FASN MEF2D SLC39A7 ZNF512B DOCK6 RGMA
KANK2 PDLIM7 TLE5 CPSF1 WIZ CAPN15 NISCH DOT1L DAG1 APH1A DDX23 RNF220 PLXNA1 CHD3 GOLGA3 COL16A1 ABR SBNO2 LIMS2 RXRB SCRIB ARAP3 PPP6R2 PPP6R1 UBTF
CAD CBX6 BAHCC1 PLXND1 PBXIP1 ERBB2 STAT6 FAM20C INPP5E MAP4 TAGLN SNRNP200 ZMIZ1 NCS1 KAT2A VASP BCAR1 GAK SIDT2 DAAM2 OGFR TSPAN18 ASB2 RPL3 AC255361.1
